Set: nitric oxide signaling pathway
Species: Homo sapiens
Database: Harmonizome dataset Biocarta Pathways
Link: http://cgap.nci.nih.gov/Pathways/BioCarta/h_nos1Pathway
Set type: pathway
Association: protein-pathway associations from curated pathways
Measurement: association by literature curation

Genes (19):
PRKCB PPP3CB GRIN1 PRKAR2A PRKAR2B GRIN2C CAMK2B GRIN2D PRKAR1A PRKACB PRKAR1B PPP3CA GRIN2B GRIN2A DLG4 PPP3CC PRKCA NOS1 PRKACG
